# Neurodermatitis

Organism: Homo sapiens
Source: Harmonizome dataset DISEASES Text-mining Gene-Disease Association Evidence Scores 2025
Set type: disease
Association: gene-disease associations from automated text-mining of biomedical literature
Measurement: association by text-mining

Genes (35):
- IL31 (interleukin 31)
- FLG (filaggrin)
- FLG2 (filaggrin 2)
- TSLP (thymic stromal lymphopoietin)
- IL4 (interleukin 4)
- TAC1 (tachykinin precursor 1)
- TBPL1 (TATA-box binding protein like 1)
- MRGPRX1 (MAS related GPR family member X1)
- IL13 (interleukin 13)
- IL31RA (interleukin 31 receptor A)
- CCL17 (C-C motif chemokine ligand 17)
- POMC (proopiomelanocortin)
- TRPV1 (transient receptor potential cation channel subfamily V member 1)
- OSMR (oncostatin M receptor)
- TRPA1 (transient receptor potential cation channel subfamily A member 1)
- LNP1 (leukemia NUP98 fusion partner 1)
- IL6 (interleukin 6)
- TNF (tumor necrosis factor)
- IL5 (interleukin 5)
- TRPV3 (transient receptor potential cation channel subfamily V member 3)
- KNG1 (kininogen 1)
- IL1B (interleukin 1 beta)
- PDE4A (phosphodiesterase 4A)
- IL4R (interleukin 4 receptor)
- NGF (nerve growth factor)
- NUDT10 (nudix hydrolase 10)
- IL1A (interleukin 1 alpha)
- IFNG (interferon gamma)
- IL17A (interleukin 17A)
- TYR (tyrosinase)
- IL33 (interleukin 33)
- KRT10 (keratin 10)
- POSTN (periostin)
- IL10 (interleukin 10)
- CD4 (CD4 molecule)
